Factor: HDAC2 (histone deacetylase 2)
Organism: Homo sapiens
Source: ChIP-Atlas target genes
Method: ChIP-seq peaks within 1 kb of the transcription start site, averaged over public experiments; at most 1,000 genes are listed

Genes ranked by mean peak score (1000):
NPAS4, HTR5A, TDRD7, MTRNR2L2, XKR7, MTRNR2L8, GSN, RAB14, IQSEC3, CAMTA1, CPLX2, ZNF555, ZEB1, CYB5R4, KCTD18, GBA1, POLR3H, RBM48, PEX1, RAB37, RGPD2, RGPD1, HPCA, TPH2, CRBN,
SNAP25, EPHA10, RNF187, MARCHF4, BARHL1, SUMF1, KXD1, ASMTL, UTP20, STX16, NBPF1, COPS7B, NUF2, NME1-NME2, NME1, FANCD2, ASF1A, VPS50, HEPACAM2, WASHC2C, SLC39A3, SLC35A4, APBB3, CELSR3, SVOP,
NAGPA, TMEM242, SCFD2, NEIL3, TIPARP, POLR2J3, ZNF77, ZNF335, WASHC2A, IFT56, LARP1, EIF2D, MAPK8IP2, DNAJC5, CALR, SPNS1, TRIP4, HEXA, CCDC106, RRP15, TTLL4, SSBP1, INTS12, GSTCD, SMG8,
IDH3B, GLRA1, SPOP, VIM, MTFR2, UTP25, L1CAM, CHGB, VPS33A, FAM227B, DTWD1, EIF1AD, BANF1, AHCY, ZCCHC7, NEURL2, CTSA, ZCWPW1, MEPCE, NEUROD4, COMMD2, DHDDS, NUP214, KIF18B, ATL3,
WASHC5, NSMCE2, IPO4, GATB, TXLNA, UBE3B, FBRS, TBC1D19, CRNKL1, CFAP61, RBM19, PGAM5, NOL8, CENPP, CCNA2, SCRT1, GTF3C3, NUP107, MATCAP2, BIRC5, PSMD9, HPD, ITGB3BP, EFCAB7, HMGB1,
NEK2, P4HA1, SOD2, ESCO2, SFSWAP, DHX40, PEX3, ADAT2, TRMT1, ZC3HC1, WDR36, HDAC2, CDK5RAP1, RBBP5, MTRNR2L9, COMMD9, IQGAP3, GPR158, WDR74, EXO1, CFAP54, ATG14, POM121, CCNG2, FBXO5,
TMEM248, UBE2O, AANAT, STX18, OSCAR, NDUFA3, TDRKH, NPPB, TSFM, RFC1, EIF3F, UTP11, PAXBP1, C8orf33, USP54, COX16, CCDC107, HAGH, FAHD1, SF3A3, UBFD1, PAFAH2, EARS2, MED23, PLEKHM3,
MIS18A, TOP3B, SGO1, WTAP, KIF20A, BRD8, TACO1, D2HGDH, CENPF, DRG2, FXN, QTRT1, VTA1, NMBR, NCAPH, PGBD5, SEC24B, KCNB1, TOMM22, CSTF1, AURKA, HIBADH, RPS7, SAP30BP, RECQL5,
MTF2, RRP12, LRRC59, NFE2L2, MRPL44, IFT46, GOLGA7, KDM2A, GET3, SUPT7L, SLC4A1AP, PWWP2A, GPATCH3, TIMM17A, CBLL1, ZNF830, CCT6B, NDUFS7, RABGAP1L, RTTN, CDT1, MTBP, MRPL13, RBM28, DDX18,
BEND3, TICRR, EBAG9, VMA12, POLDIP2, METTL1, EEF1AKMT3, TRMO, TSR3, GNPTG, KLHL18, KIF9, CERCAM, CKAP2L, SEC31A, USPL1, STAT3, SLC9D1, DCUN1D2, WDR11, ANKRD31, NUP54, FANCI, RPS19, DPF1,
ATR, NDUFS3, KBTBD4, CPPED1, THAP9, ADAMTS17, SPATA2, PBK, USP35, KCTD21, PDE1C, MTDH, RGL1, LAMP1, DNPEP, EIF3H, YARS1, POLR3F, DZANK1, RRM2, USP30, RAE1, TRAPPC6A, BLOC1S3, TROAP,
TM7SF2, RTN4, SLC25A51, GTF3C5, ARPC5, UNG, SKA3, MRPL57, HEMK2, CRKL, COMMD4, NSUN4, EDC3, ZAR1L, BRCA2, RRS1, ZCCHC4, GDAP1, NLE1, MTIF2, ANLN, LTV1, CCDC59, SNX1, BLOC1S1,
ANAPC5, XKR9, LACTB2, XRCC2, ATP5F1E, S100PBP, KLHL20, DNAJC11, SLX9, PKDCC, EBNA1BP2, CFAP57, TIGAR, CCDC86, NOP16, HIGD2A, SMIM12, SLC25A40, DBF4, RAD51AP1, FERRY3, EIF5B, RAD54L, VPS29, RAD9B,
YIF1A, SRRM3, CCDC88A, SELENOH, FBXO4, ARHGDIA, PDE4C, SNRPB2, MARCHF8, TMEM41A, HUS1, FAM133B, MTRNR2L10, KDM1A, ZFPL1, CDCA5, DCAF10, PPM1B, TRUB2, COQ4, RFX1, SLX1B, SLX1A, BOLA2B, BOLA2,
PUS10, PEX13, BCAS3, ANKHD1-EIF4EBP3, ANKHD1, ANK1, PIH1D2, NKAPD1, KIAA1586, ANTXR1, MRM3, MFSD1, GLOD4, VPS9D1, MRPL40, HIRA, SEC13, PFDN4, CKMT1B, TTC27, YTHDF2, NUDT15, MRPL39, KICS2, KRR1,
MRPS18C, HELQ, CDC6, NOL6, SYNJ1, SMARCD2, OAZ3, MRPL9, GTF2H3, EIF2B1, TXNDC9, TRMT6, MCM8, PSMD6, LSG1, OGDH, TMEM222, PUM3, RBM42, GRWD1, SASS6, SUGCT, MPLKIP, CCNB1, CYB5A,
SSNA1, ANAPC2, CLK3, RAB18, BUB1B, SLC12A9, HES3, TRIAP1, KLHL32, TSLIG3B, TEFM, EXOSC5, BCKDHA, TTC31, BOD1, NDUFAF5, ESF1, BNIP1, MOCS3, DPM1, AAR2, DMAP1, POLR2J, GON4L, SST,
ADPRS, STAG1, DLGAP5, CWC25, ERG, FRA10AC1, PSMD3, ENOSF1, CLVS1, NSA2, GFM2, INO80B, C10orf88, ANXA5, WDR4, SLC45A4, NUP35, AURKB, UFD1, CDC45, DCLRE1B, AP4B1, DNAJC25-GNG10, DNAJC25, ZSWIM8,
VPS37D, CCDC146, SLC33A1, PIKFYVE, MRPL27, EME1, TFIP11, TSEN54, GTF2H4, CASKIN2, CDK7, SGO2, NTSR2, H6PD, SDAD1, NGDN, AP3S2, STMN3, ARHGAP45, DNAH7, ZNF668, ACVR1, MRPS35, INTS7, DTL,
NOS3, TATDN3, NSL1, NDUFAF4, MRPL21, IGHMBP2, FRMD3, GLI4, PRRC2B, TTC9B, DPY19L4, NDUFC2-KCTD14, NDUFC2, CFAP299, SYT11, MRPL3, STEAP2, MIS18BP1, TMEM181, CACNG3, FAM117B, SMIM30, PSMB7, ZNF391, RAD51,
TOP3A, SMCR8, NMNAT1, LZIC, GCDH, PARPBP, NUP37, CENPW, GATAD2A, FASTKD4, BOLA2-SMG1P6, TSEN15, SHC1, KHK, CKS1B, SEC22B, PRRT3, THAP10, LRRC49, DZIP3, CIP2A, PIP5K1A, H4C15, H4C14, TSLIG3A,
SLC44A1, MCM10, PRCP, DDIAS, C17orf75, ZDHHC24, ACTN3, SCG3, MCM7, AP4M1, CDC73, MMP24, RHEBL1, SLC71A1, GTF3C4, DDX31, CCDC77, ALKBH3, GTF2H2C, DIABLO, TCTN3, ZGRF1, LARP7, DNAJC2, PNPT1,
CYRIB, ZNF558, U2SURP, CEP128, BBS1, PIEZO1, SYF2, EIF2B3, LSM5, MITD1, DIAPH1, AGK, CEP135, ALG10, TAMM41, NET1, TEAD1, IPO11, DDX49, COPE, DSCC1, TRIP13, MRPS15, DHX37, CDK1,
BRD9, UBE2L3, CCDC92B, RAPGEF6, C2orf42, PPP6R1, UQCC6, TIMM9, KIAA0586, ACBD6, OPA1, DNAJC6, FBXO48, APLF, RING1, RNF166, CTU2, MTR, DNAAF8, ANKS3, RPAP3, USP2, OS9, GTPBP10, CGGBP1,
GTF2H2C_2, ALG10B, TFPT, SUPV3L1, PRPF31, ZFYVE26, LZTFL1, RGPD8, RGPD5, PPM1H, PPWD1, CENPK, MYBL1, UBC, KIFC1, FAF1, STAT1, SCRT2, C2CD5, MRPL48, CDC25A, FAM228B, PRPF18, MRPL1, CTCF,
VPS11, RUVBL1, HSPA9, FNBP1, RPTOR, RBM45, NDUFAF1, ATXN2L, YBEY, SCP2, MAD2L1, RUMY3, SLC24A1, OIP5, NUSAP1, INTS14, BMS1, ACVR2A, AEBP2, SMYD5, RBM4B, UTP3, TAF3, MYBL2, RIMOC1,
ANKRD12, NOTCH2NLC, PSME3, DPH1, ALG1, SLC25A26, DNTTIP2, CDK11A, TMEM237, NDUFB3, HYCC2, EXOSC3, ZFYVE1, TMEM170B, SMC2, HNRNPH1, ZMPSTE24, CFAP20, PIGU, CEP55, SNRPE, PCNA, GRN, LMAN2, USP15,
NOXA1, BLM, VRK1, SRSF11, KIF15, KIAA1143, KAT5, FBXL13, ARMC10, THAP7, RECQL, GOLT1B, NAGK, MRPS23, E2F6, TRIM44, ULK4, PYCR3, SEPTIN9, ZDHHC12, RABL2B, MPHOSPH10, MCEE, DDX21, CFAP298-TCP10L,
CFAP298, CENPS-CORT, CENPS, PARL, MNAT1, DSTYK, CDC20, ZBTB45, PPIP5K2, GIN1, HNRNPD, RGPD6, TOMM5, NADK2, COASY, IBA57, PALM2AKAP2, KDM3A, ELMO1, CKMT1A, CALB1, ANP32E, PDE4A, NOC3L, PSMF1,
TBP, NSUN5, TOX4, RAB2B, DHRS13, G6PC3, AURKAIP1, SLC35B1, KDM5A, VPS45, DNA2, KIF2C, SCRN3, RAD54L2, CIRSR, PPIL3, NIF3L1, CCNL1, TOR1A, RTF2, REXO4, SMG7, MRPL16, FRMD8, PC,
FAM111A, EMC4, TSN, TAF13, MAN2C1, SF3B6, QTRT2, CCDC191, HBP1, PHOSPHO2, CFAP210, GFM1, ZC3H15, ZNF546, TMEM101, TIMM10, ZNF473, VRK3, POLR3B, PCOTH, MIPEP, TRMT61A, POC1A, DST, AMZ2,
PAK1IP1, C6orf52, TFB2M, SHCBP1, CNST, RUBCN, COPS4, FCF1, AREL1, ABT1, ERAL1, DCP1A, PSEN2, TRMT61B, BACC1, KCNK12, CCAR2, ZNF398, AGBL3, ADPGK, BNIP3L, SCNM1, LYSMD1, CDC25C, SHQ1,
NR1H3, ACP2, OXNAD1, DPH3, TTK, LIX1L, STIL, POMZP3, PLS1, RPA2, MCM3AP, INO80C, CCDC142, NUDT2, KIF24, NR6A1, RPL27, UCHL5, RO60, NEMP1, SH2B1, MOK, CCNC, ANKRD40, URB1,
ZSCAN22, NSFL1C, ZNF331, VIRMA, YJU2, TIGD1, EIF4E2, WDR70, RAD18, SYT5, CCNB2, PSMB1, PPIH, IMP4, VMA22, PNO1, ESYT2, FAM161A, ECSIT, CHD1L, NUP42, NAT10, IARS1, TMEM161B, CPNE9,
SLC25A24, DDX1, IFT38, MND1, GTSE1, GJA10, GALK2, WDR24, GTF2H2, NSG2, PIGBOS1, PIGB, CYREN, SLC29A3, CNOT4, EIF2S1, ATP6V1D, ATP6V1C1, POC5, ZER1, MEF2C, DDX41, C3orf38, ACTR6, GPATCH4,
SDHB, BSDC1, TMEM208, FBXL9P, ARFGEF2, PDXDC1, CDKAL1, WBP1L, RNASEH1, XAB2, HEATR1, TUT1, FBXW8, POLQ, WDR62, THAP8, KCTD9, CDCA2, RFC3, AEN, SF3B5, NOTCH2NLA, RIMBP3C, RIMBP3B, MMAA,
MICAL3, MAP3K7, KDM5B, CHRNB2, DEPDC1, VAC14, FSD1L, PMVK, PLK1, IQGAP2, PPIA, BRIX1, MRPS33, SSBP2, SMN2, SMN1, CARS2, TPBGL, FOXJ3, CWF19L1, TANK, RBSN, ASAH1, PIGL, RPIA,
TFB1M, RNMT, MIMS1, ANKRD28, TVP23B, PACRGL, ZBTB40, DPP8, YIPF2, TIMM29, EEFSEC, C18orf21, STAM2, WDR46, PFDN6, TMEM186, SMIM5, SARS1, PMM2, DCAF4, ATG5, KTI12, FKBP7, XPC, LSM3,
DNMT3A, SPC25, RNF145, KCTD5, JADE1, CFAP69, JMJD1C, METTL2B, TENT2, CHRM4, DMAC2, GPAM, ASNS, KANSL3, ASXL1, RHNO1, FOXM1, ARMC1, ZNF383, RBL1, LOC101928764, RPS29, TOMM40, NOL11, GRPEL2,
POLD3, LRP2BP, ANKRD37, MANEAL, RAD9A, CPSF1, CFAP418, TMED1, KPNB1, KCNH6, ZNF165, FYTTD1, FEM1A, CRH, DYNC2I1, ZCCHC14, TTF2, TBC1D15, NOL7, DNAJC24, DCDC1, UGGT1, SNX16, PFAS, GOSR1
